# HOXA5 (homeobox A5)

Organism: Homo sapiens
Source: TransmiR v3, ChIP-seq

Level 1: binding at a predicted promoter (14):
- hsa-mir-12136
- hsa-mir-1538
- hsa-mir-1302-3
- hsa-mir-6072
- hsa-mir-4793
- hsa-mir-7-3
- hsa-mir-626
- hsa-mir-1302-10
- hsa-mir-153-1
- hsa-mir-340
- hsa-mir-6859-2
- hsa-mir-7161
- hsa-mir-558
- hsa-mir-486-1

Level 2: binding at a promoter supported by high-throughput data (15):
hsa-mir-1253 hsa-mir-1255a hsa-mir-1292 hsa-mir-2909 hsa-mir-320a hsa-mir-3680-1 hsa-mir-4485 hsa-mir-4727 hsa-mir-499a hsa-mir-5001 hsa-mir-6516 hsa-mir-6859-3 hsa-mir-7111 hsa-mir-762 hsa-mir-8066
